Disease: Myasthenic Syndrome, Congenital, with Facial Dysmorphism, associated with Acetylcholine Receptor Deficiency
Species: Homo sapiens
Database: Comparative Toxicogenomics Database
Identifier: MESH:C563829

Marker or mechanism genes (4):
- MUSK (muscle associated receptor tyrosine kinase): OMIM 616325
- CHRND (cholinergic receptor nicotinic delta subunit): OMIM 616323
- RAPSN (receptor associated protein of the synapse): OMIM 616326
- CHRNB1 (cholinergic receptor nicotinic beta 1 subunit): OMIM 616314
